Pelviscapular dysplasia
Homo sapiens, Orphanet rare diseases and associated genes

A rare dysostosis characterized by the association of pelviscapular dysplasia with epiphyseal abnormalities, short stature and craniofacial abnormalities. Facial dysmorphism is characterized by macrocephaly with frontal bossing, hypertelorism, narrow palpebral fissures, deep-set eyes, strabismus, low-set posteriorly rotated and malformed ears, dysplasia of conchae, small chin, short neck with redundant skin folds, and low hairline.

Identifier: ORPHA:93333
Parent terms: is a Syndrome with limb reduction defects; is a Genetic syndrome with limb reduction defects

Associated genes (1):
- TBX15 (T-box transcription factor 15): disease-causing germline mutation(s) (loss of function), PMID:19068278 PMID:24039145
